Organism: Sus scrofa
Source: Gene Ontology annotations
Aspect: biological process
Evidence codes: IEA electronic annotation

Genes annotated directly (1):
- ANGEL2 (angel homolog 2): involved in, IEA

GO term: negative regulation of tRNA processing
Any process that stops, prevents, or reduces the frequency, rate or extent of tRNA processing.
Identifier: GO:2000236
Synonyms: negative regulation of tRNA maturation
Parent terms: is a negative regulation of gene expression; is a negative regulation of tRNA metabolic process; is a regulation of tRNA processing
Regulates: negatively regulates tRNA processing
